# positive regulation of prostaglandin-endoperoxide synthase activity (GO:0060585)

Organism: Mus musculus
Source: miEAA, GO Annotations indirect mature

microRNAs (1):
mmu-miR-105
